Organism: Homo sapiens
Source: HGNC gene groups

Members (7):
- BCLAF1 (BCL2 associated transcription factor 1)
- CBLL1 (Cbl proto-oncogene like 1)
- RBM15 (RNA binding motif protein 15)
- THRAP3 (thyroid hormone receptor associated protein 3)
- VIRMA (vir like m6A methyltransferase associated)
- WTAP (WT1 associated protein)
- ZC3H13 (zinc finger CCCH-type containing 13)

Gene group: WTAP complex
References: PMID:24100041.
Identifier: HGNC group 1420
